microRNA set: JDP2
Species: Homo sapiens
Database: miEAA, NPInter mature

microRNAs (28):
hsa-miR-3159 hsa-miR-877-3p hsa-miR-496 hsa-miR-543 hsa-miR-30c-1-3p hsa-miR-210-3p hsa-miR-488-3p hsa-miR-582-3p hsa-miR-5688 hsa-miR-362-3p hsa-miR-218-1-3p hsa-miR-656-3p hsa-miR-148a-3p hsa-miR-143-3p hsa-miR-495-3p hsa-miR-30a-3p hsa-miR-296-3p hsa-miR-455-3p hsa-miR-101-3p hsa-miR-4279 hsa-miR-30b-3p hsa-miR-144-3p hsa-miR-30d-3p hsa-miR-622 hsa-miR-1236-3p
hsa-miR-139-3p hsa-miR-329-3p hsa-miR-30e-3p
